Organism: Homo sapiens
Source: Harmonizome dataset PFOCR Pathway Figure Associations 2023
Set type: pathway

Genes (13):
- DKK1 (dickkopf Wnt signaling pathway inhibitor 1)
- DKK4 (dickkopf Wnt signaling pathway inhibitor 4)
- EDA (ectodysplasin A)
- EDAR (ectodysplasin A receptor)
- EDARADD (EDAR associated via death domain)
- FURIN (furin, paired basic amino acid cleaving enzyme)
- LEF1 (lymphoid enhancer binding factor 1)
- LTB (lymphotoxin beta)
- MADCAM1 (mucosal vascular addressin cell adhesion molecule 1)
- RELA (RELA proto-oncogene, NF-kB subunit)
- SHH (sonic hedgehog signaling molecule)
- TAB2 (TGF-beta activated kinase 1 (MAP3K7) binding protein 2)
- TRAF6 (TNF receptor associated factor 6)

Gene set: PMC2860309__F1
EDA signaling (Pathway Figure Optical Character Recognition, )
Study: PMC2860309
Link: https://pfocr.wikipathways.org/figures/PMC2860309__F1.html
